negative regulation of myoblast proliferation (GO:2000818)
Homo sapiens, miEAA, GO Annotations indirect mature

microRNAs (1):
hsa-miR-208b-5p
